# decreased hippocampal commissure size

Organism: Mus musculus
Source: Mouse Genome Informatics, Mammalian Phenotype annotations of single-gene genotypes

reduced size of the triangular subcallosal plate of commissural fibers resulting from the converging of the right and left fornix bundles which exchange numerous fibers and which curve back in the contralateral fornix to end in the hippocampus of the opposite side

Genes whose perturbation gives this phenotype (8):
- App (amyloid beta precursor protein): App<tm2Cwe>/App<tm2Cwe> PMID:10200318; App<tm1Cwe>/App<tm1Cwe> PMID:10200318
- Cables1 (CDK5 and Abl enzyme substrate 1): Cables1<Tg(CAG-rtTA,CAG-tTS)138Utr>/Cables1<+> PMID:20967545
- Draxin (dorsal inhibitory axon guidance protein): Draxin<tm1Htnk>/Draxin<tm1Htnk> PMID:19150847; Draxin<tm1Htnk>/Draxin<+> PMID:19150847
- Itpr3 (inositol 1,4,5-triphosphate receptor 3): Itpr3<tf>/Itpr3<tf> PMID:25879444
- Robo1 (roundabout guidance receptor 1): Robo1<tm1.1Ljr>/Robo1<tm1.1Ljr> PMID:16690755
- Shtn1 (shootin 1): Shtn1<tm1Nngk>/Shtn1<tm1Nngk> PMID:30082022
- Trim67 (tripartite motif-containing 67): Trim67<tm1.2Slgu>/Trim67<tm1.2Slgu> PMID:29911180
- Usp14 (ubiquitin specific peptidase 14): Usp14<ax-J>/Usp14<ax-J> PMID:5855800

Identifier: MP:0008222
Synonyms: decreased size of hippocampal commissure; reduced size of commissure fornicis; reduced size of commissure hippocampi; reduced size of commissure of fornix; reduced size of delta fornicis; reduced size of hippocampus commissure
Parent terms: is a abnormal hippocampal commissure morphology
